# absent endolymphatic sac

Organism: Mus musculus
Source: Mouse Genome Informatics, Mammalian Phenotype annotations of single-gene genotypes

absence of the dilated blind extremity of the endolymphatic duct, which lies external to the dura on the posterior aspect of the petrous part of the temporal bone

Genes whose perturbation gives this phenotype (6):
- Fgf3 (fibroblast growth factor 3): Fgf3<tm1Mrc>/Fgf3<tm1Mrc> PMID:17855431; Fgf3<tm1.1Sms>/Fgf3<tm1.1Sms> PMID:17855431
- Hoxa1 (homeobox A1): Hoxa1<tm1Ipc>/Hoxa1<tm1Ipc> PMID:11528388
- mix: mix/mix<+> PMID:11718241
- pr (porcine tail): pr/pr
- Sig (sightless): Sig/Sig
- Slc25a13 (solute carrier family 25 (mitochondrial carrier, adenine nucleotide translocator), member 13): Slc25a13<hspn>/Slc25a13<hspn> PMID:29301908

Identifier: MP:0006013
Synonyms: absent Bottcher space; absent Cotunnius space; absent sacculus endolymphaticus; absent saccus endolymphaticu
Parent terms: is a abnormal endolymphatic duct morphology
